regulation of leukocyte migration (GO:0002685)
Danio rerio, FishEnrichr library GO Biological Process GeneRIF

Set type: genes linked to the term through PubMed papers that mention both

Genes (14):
192346, cnr2, csf3a, cxcl8b.1, cxcr2, dre-mir-722, hif1ab, il1b, per1b, per2, rac2, tp53, utp25, wwtr1
